# calcium channel inhibitor activity

Organism: Sus scrofa
Source: Gene Ontology annotations
Aspect: molecular function
Evidence codes: IBA biological aspect of ancestor; IEA electronic annotation

Binds to and stops, prevents, or reduces the activity of a calcium channel.

Genes annotated directly (1):
- MCUB (mitochondrial calcium uniporter dominant negative subunit beta): enables, IBA; IEA

Genes annotated directly: enables, IEA (4):
FKBP1B, PACSIN3, ITPR1, TNNI3

Identifier: GO:0019855
Parent terms: is a calcium channel regulator activity; is a ion channel inhibitor activity
